GO term: ripoptosome
Species: Bos taurus
Database: Gene Ontology annotations
Description: A protein complex whose core components are the receptor-interacting serine/threonine-protein kinases RIPK1 and RIPK3 (also called RIP1 and RIP3). Formation of the ripoptosome can induce an extrinsic apoptotic signaling pathway or a necroptotic signaling pathway. The composition of this protein complex may depend on several factors including nature of the signal, cell type and more.
Identifier: GO:0097342
Parent terms: is a catalytic complex; part of cytosol
Aspect: cellular component
Evidence codes: IEA electronic annotation; ISS sequence or structural similarity

Genes annotated directly (3):
- CFLAR (CASP8 and FADD like apoptosis regulator): part of, IEA
- RIPK1 (receptor interacting serine/threonine kinase 1): part of, IEA
- FADD (Fas associated via death domain): part of, ISS; IEA
